molybdate ion transport
Macaca mulatta, Gene Ontology annotations

The directed movement of molybdate (MoO4 2-) ions into, out of or within a cell, or between cells, by means of some agent such as a transporter or pore. Molybdate is the bivalent anion derived from molybdic acid.

Identifier: GO:0015689
Parent terms: is a inorganic anion transport
Aspect: biological process
Evidence codes: IEA electronic annotation

Genes annotated directly (1):
- SLC61A1 (solute carrier family 61 member 1): involved in, IEA
